QGP1
Homo sapiens, Harmonizome dataset Achilles Cell Line Gene Essentiality Profiles

Human pancreatic neuroendocrine tumor cell line. (BRENDA Tissue and Enzyme Source Ontology, BTO_0005500)

Set type: cell line
Association: gene-cell line associations by sensitivity of cell line to gene knockdown
Measurement: relative cell proliferation

Increased fitness (308):
HNRNPL, DDX18, ZMAT2, KDM3A, NACA4P, LSM4, KLRC3, MYOC, NCAPD2, SLC16A12, CIB3, MICAL3, RPP38, INTS4P1, CDC40, DCT, NGF, SGO1, KLRC2, SNRPA, ZNF672, RHOT2, LUZP4, SPSB1, ZNF707,
INTS4P2, LYRM7, SLC28A2, TMPO, FADS6, RFC4, NACA2, NUP205, SFXN2, PCYOX1, PRB4, ELP4, ERBIN, SOS2, EEF1A1, SLC2A11, TAS2R14, PDHA2, TRAF3, ST8SIA2, PPFIA2, MXRA5, PDCD1LG2, NUMBL, ZNF407,
PPP2R2D, PRCC, NUCKS1, FRAS1, ATP5F1D, SLC1A7, LARS1, DHX37, AURKB, CCR10, CLPB, RBM8A, GTPBP4, SMC2, H3C7, PAICS, TOP2A, GUCY2C, ANAPC16, PLAU, GALNT13, VPS29, POLR2A, EXOSC1, CXCR1,
ABCD3, WHR1, SEC13, GPS1, ZNF461, GYS2, CASP2, ARF4, ATP1A2, FUBP3, PTPRM, PKD2, CNNM4, PRSS55, ARSF, MC3R, LYPLAL1, HECTD1, LPA, TBL3, CLTA, RYR1, SRRT, GTF3C3, TFRC,
NCLN, BTF3P11, IGF1, ITGAL, MOB4, ATP5MC3, STON1, MTOR, PFN4, GCNT2, GPR151, SLC16A6, TCOF1, CRMP1, USP20, SPOCK3, PPP2R2A, ACYP1, PGF, FKBP9, KIR3DL2, ACOT2, POLR2H, SF3B1, HRG,
ZNF417, UGT2A1, ZNF322, OTUD7A, VILL, DRC8, IK, SUPT6H, ADGRF1, SERHL, HMGB1, PAPOLG, PSMA2, ZNF626, PAFAH1B1, KIR2DL2, VCP, ZNF621, KIR2DS2, DFFA, LALBA, KIF20A, F3, PLAG1, ADCY3,
TRIM49, CLNS1A, ACTB, ZCCHC3, CDX4, RBM5, CD200R1, CYP2A13, ZNF557, DLX1, LAMA2, DERA, CHST12, RNPEP, IRF2BP2, PHB1, GDF15, PPP1CA, ZNF620, INTS4, ZNF587, SCARF1, IGBP1P1, POLR2J, DDX19B,
CDC5L, TRHR, PTDSS2, ALG1L1P, TSHZ2, ARPC1B, FUBP1, AKNA, RHPN2, HPCAL1, HES6, ATP2C1, KCMF1, NAT10, ZNF556, MATN3, HSPE1-MOB4, RGS17, NONO, NUCLEOLIN, CLDN8, PON1, SLC6A8, ADPRH, UHMK1,
CPAP, LSM3, ANK1, GRIN3A, PRSS2, CD79A, SYT13, CD36, PHACTR4, SLC6A18, RPL31, TRPV6, SP1, PTH2R, TSHZ3, XPNPEP3, RNF168, TBX21, SFTPB, BCCIP, BUB1, TUBB, TNFSF14, GABRA3, ADAM17,
ATP6V0C, DDX41, RBM17, MAST2, ATP5F1C, IREB2, ZNF484, CXCR6, SCN2A, PPFIBP1, AUP1, SOD1, PSMD4, AKR1D1, NOX4, PACSIN1, AGPAT5, KCNH7, DRG2, PEBP1, SNRPB, NUP93, CETN3, UBE2D3, RRM2,
EFHB, PRKCSH, HSD17B11, POLR2E, POU3F4, ENPP3, NDUFV2, RPS11, SYT4, LOXL4, KDR, AP3B1, RNF39, MID1, PLD6, PDS5B, CHRFAM7A, HLA-DPA1, ALX3, BTNL3, UBE2R2, C5AR1, RNF212, TMPRSS11D, IRF4,
EFTUD2, THRAP3, ABCA7, KIFC1, THOC6, HAUS1, USP18, PPP2R3A, MMP25, TONSL, SAFB, THBS3, MAST4, OGDH, GH1, RACGAP1, TXNDC15, KRT79, ZBTB17, VTI1A, NPM1, ZNF107, POP1, CDH5, PMPCB,
PPP1R2, SLC25A18, GNA13, KIR2DS5, H3-4, HSDL1, ORM2, CCL7

Decreased fitness (222):
IL21, TADA3, GJA5, SLC25A27, CD7, GABRB2, EFHD1, ERBB2, COG2, TAF4, ACKR5, OR1G1, NQO1, HARS2, THAP12, GJB1, AP4S1, L3MBTL4, OR7C2, VPS13B, CLSTN2, RIC8B, ZNF845, KCNK4, RNF146,
SIAE, COL8A1, DOCK2, ZNF525, DSCAML1, KLK8, ELOB, DGKG, SLC36A2, PLSCR4, MXI1, TMEM209, AOX1, ARHGAP15, LYZL1, CLCNKB, RBP2, CLEC4D, SLC2A9, PPM1M, NAALAD2, TAS2R31, EGFL7, GALNT6, MRPS28,
PLEKHG1, NSRP1, NRIP1, GPR155, PPM1G, POC1A, ZSCAN20, INKA2, UBL4A, TEC, DLAT, PHKA1, ADA2, SLC22A9, BRWD1, FLT3, GRIN2A, MYCBP2, CCND1, CLK3, GALE, CNDP2, SOX5, UBL4B, SHC4,
GPR132, CRX, HNRNPA0, RNF25, RALGAPA1, AGTR1, SCO2, MT1F, MMP24, TRUB2, IFNA7, IFNA17, STRN3, HECW2, FPGS, RAP2C, MLEC, CPLANE2, GPR27, HK3, GUK1, NLGN4X, ZFAND3, ABHD13, ABL1,
APOBEC3G, STX4, KHDRBS2, BMP15, PNPLA6, C1RL, GNS, PSEN1, TNS3, MED17, ESM1, SIAH3, CAPN12, BCL2L10, NME3, NPC1, VPS37A, PGM5, PCDH11Y, IRGC, LPAR2, PTGFR, WNT1, GPR32, LRRK2,
POLA2, SCRT1, TNFSF12, CXCL1, IL12RB1, ERCC1, SLC4A9, DIO2, HDAC1, AGBL3, PCDHB9, MAFK, GPX5, PNLIP, SIRT4, PTPA, ITGAM, ARHGAP1, STARD8, OR10A2, BMP7, PTGS2, BAAT, CHN2, ALDH9A1,
P2RX2, MEST, ADCK5, GYS1, ADGRL2, CLN8, ATP6V1C2, FBXO27, CHID1, HPCA, TMPRSS4, RRAGB, COTL1, TAS2R1, SLC25A20, NUP107, AXIN2, MICA, RBMS1, MEF2C, PIP4K2C, DUX3, SLC39A1, NPRL2, DDR2,
SLC10A4, ZNF546, MAGI1, KDM1A, GIPR, MUL1, HRH2, RSPO3, PLA2G3, PAPOLA, RASAL1, NTRK1, ACSL4, ZNF143, NR3C2, OC90, TBC1D25, IFNA16, FOXD2, MTHFD2, ORM1, UBE2D2, UBE3B, SMARCA1, DKK3,
ZNF708, PDPK1, RICTOR, SGIP1, RAP1B, MYNN, DNAJC16, STIL, TAS2R50, SLC3A2, PRKAR1A, NEB, TM7SF2, PLK2, FABP1, PPP1R15B, PSTPIP2, APPBP2, OR2T1, CRLF3, VRK3, DLD
